# ZNF624 (zinc finger protein 624)

Organism: Homo sapiens
Source: ChEA3 tissue library, skin
Content: genes co-expressed with the factor in samples of this tissue

Co-expressed genes (300):
SENP7, ETFBKMT, MFSD8, ZNF345, LHFPL5, ZFP14, ARL4A, EVI5, GCFC2, ZNF568, TVP23C, ABHD18, TMEM106B, ZNF654, N4BP2L2, CLCN3, KIF3A, PGGT1B, GABPB2, TCF23, RSBN1L, OXR1, TMTC3, ZNF154, THAP5,
LNPK, SEPSECS, CRPPA, IYD, ATRX, TMC2, SLC60A2, SMIM14, SLC47A1, KMO, ZNF19, NKAPD1, DNAJB14, ZDHHC17, TM2D1, MOB1B, CD300LG, ZNF599, NDUFA5, LRIG2, AK9, RSPRY1, RP5-1000K24.2, NSUN6, SCN7A,
SCIMP, KCTD18, EIF4E, SSR1, NADK2, TCF4, CRLF3, ZNF430, CLNK, PCMTD1, MTFMT, CSNK1A1, KMT2E, VPS50, UBE2V2P2, YIPF6, REEP3, ZNF677, ZC3H6, CDC42SE2, ZNF382, ART4, FBXW7, FAM204A, ATP7A,
FAM221A, ATF7IP2, CBR4, CCL28, ANKRD42, SEPTIN7, CCDC144CP, STXBP3, TMEM220, NPFFR1, SANBR, LASP1NB, MORN3, ZNF619, CDC20B, CTRC, HPSE, SPAG16, MOBP, RAB18, SPATA6L, SLC19A3, RASA2, MKLN1, C8orf34,
NLRP12, CHRNA7, UBE2W, SHOC2, GTPBP10, PRPF38B, AK7, CGAS, OR51E2, USP8, BMS1P1, PTCHD1, CA5A, ZNF431, BORCS7, ZC2HC1A, CTC-281F24.3, ARID4B, DYNC2LI1, INSYN2A, DTWD2, RAB21, ZNF772, ADH4, CTBS,
MEAF6, ZNG1F, C2orf69, SLC28A2, TMEM213, GLB1L3, FAM153B, C2orf92, CEP43, USP6, SLC25A30, REST, FAM76B, ATAD2B, MAPK8, ZNF548, TRAPPC6B, PPIL3, KRR1, ZFAND6, NEMF, SLC26A8, NHLRC2, IER3IP1, CTCFL,
N4BP2L1, GPBP1, FCAR, ATP1A4, SV2C, FAM9C, HYCC2, MTCO1P25, TMEM168, FRRS1L, MANSC1, SDE2, LYRM7, ZNF681, TRA2A, TMEM50B, HACE1, LIX1, KLB, OBI1, SEH1L, CYP17A1, ANKRD46, ZNF550, MAT2B,
ZNF829, HNRNPH1, BCAP29, MCTP2, PDE6A, PARP11, INO80D, IL12RB1, HDIP1, ARID4A, ZC3H8, PTGES3L, ZNF224, RFTN2, RP11-44F14.1, PCDHGA6, RUFY2, ZNF713, CA13, HECA, UEVLD, CENPC, SLC16A10, RNF125, LY9,
OCLN, C5AR2, TMEM65, BET1, ABI1, ZNF570, MRLN, C1orf56, TBL1XR1, MRPL42, RP11-648O15.1, SAG, LSM11, ZNF396, RP11-483G21.3, MEFV, GNPDA2, UBE2B, TULP4, MOSPD2, SLAMF6, MYLK4, PPIG, ZNF383, LPO,
ZC3H11A, RSPH3, CEACAM22P, CACNB4, GAN, GALR1, IZUMO2, SOX6, THUMPD1, BCL2L15, ZBTB43, PDZD7, BAZ2B, ZNF726, SERPINA10, PCMTD2, TMEM144, TCEANC, NOTO, SCAI, CARD8, LILRA6, SLC35A3, EXOC1, GRAMD1C,
ZNF843, KIR3DX1, L3MBTL4, TPTE2P2, TMBIM4, NHLRC3, ACKR2, AKAP5, SLC16A7, SLC35F5, PPP1R2, TMEM68, CILK1, SGSM1, HOOK3, SRGAP2C, ZNF451, BKGD, ZMAT1, ATP6V1A, PLEKHA1, FAM135A, ATG14, TAL1, TRIM73,
TRAPPC2, NAMPTP1, CLK4, POLR2M, TOB1, GEMIN6, NFIB, KIF6, CRX, RPS6KA5, BRDT, MBNL2, DIPK2A, PPP1R12A, PCDHGA8, XRN1, MACROD2, POC1B, PKD1L2, RP11-307A17.2, MTHFD2L, SSPN, CARF, ANKRD13C, PEX13
